Relations of Homo sapiens H2AC21 in curated interaction databases, through Pathway Commons

H2AC21 interacts with ANKRD40 (IntAct/BioGRID) [PMID 30021884]; ANLN (BioGRID) [PMID 31586073]; ANOS1 (BioGRID) [PMID 33961781]; ANP32E (BioGRID) [PMID 33961781]; APLF (IntAct/BioGRID) [PMID 26186194, 28514442]; APOBEC3D (BioGRID) [PMID 33961781]; APP (BioGRID) [PMID 21244100, 21832049]; ARMC8 (BioGRID) [PMID 29911972]; ARRB1 (IntAct/BioGRID) [PMID 17620599]; ARRB2 (IntAct/BioGRID) [PMID 17620599]; ATG16L1 (BioGRID) [PMID 30196744]; AURKB (BioGRID) [PMID 31586073]; B3GNT2 (BioGRID) [PMID 33961781]; BIRC3 (BioGRID) [PMID 30948266]; BRD2 (BioGRID) [PMID 30554943]; BRD3 (BioGRID) [PMID 30554943, 31753913]; BRD4 (BioGRID) [PMID 30554943]; BTF3 (BioGRID) [PMID 33644029]; BUD23 (IntAct/BioGRID) [PMID 26186194, 28514442]; C1orf174 (BioGRID) [PMID 33961781]; CAMTA2 (BioGRID) [PMID 33961781]; CBX6 (BioGRID) [PMID 33961781]; CCR1 (BioGRID) [PMID 33961781]; CFDP1 (IntAct/BioGRID) [PMID 24981860]; CHD4 (BioGRID) [PMID 32744500].
H2AC21 interacts with CHMP4B (BioGRID) [PMID 31586073]; CIT (BioGRID) [PMID 31586073]; CMYA5 (IntAct) [PMID 19343720]; CUL7 (BioGRID) [PMID 24711643]; DGCR8 (IntAct/BioGRID) [PMID 28514442, 33961781]; ECT2 (BioGRID) [PMID 31586073]; ELOVL1 (BioGRID) [PMID 33961781]; ENO1 (IntAct/BioGRID) [PMID 22658674, 30021884]; EP300 (BioGRID) [PMID 11689448, 11691934]; FAM118B (BioGRID) [PMID 33961781]; FAM24B (BioGRID) [PMID 33961781]; FANCD2 (BioGRID) [PMID 31180492]; FGFBP1 (BioGRID) [PMID 33961781]; FLCN (BioGRID) [PMID 33961781]; GOLGA7 (BioGRID) [PMID 33961781]; GPATCH4 (IntAct/BioGRID) [PMID 28514442]; H1-0 (IntAct/BioGRID) [PMID 30021884, 35271311]; H1-1 (IntAct/BioGRID) [PMID 26186194, 28514442, 30021884, 33961781]; H1-10 (IntAct/BioGRID) [PMID 30021884]; H1-2 (IntAct/BioGRID) [PMID 30021884, 33961781]; H1-4 (BioGRID) [PMID 33961781]; H1-5 (IntAct/BioGRID) [PMID 30021884, 33961781]; H1-6 (IntAct/BioGRID) [PMID 28514442]; H1-7 (BioGRID) [PMID 33961781]; H2AB2 (BioGRID) [PMID 33961781].
H2AC21 interacts with H2AB3 (BioGRID) [PMID 33961781]; H2AC11 (BioGRID) [PMID 33961781]; H2AC13 (BioGRID) [PMID 33961781]; H2AC15 (BioGRID) [PMID 33961781]; H2AC16 (BioGRID) [PMID 33961781]; H2AC17 (BioGRID) [PMID 33961781]; H2AC18 (BioGRID) [PMID 33961781]; H2AC19 (BioGRID) [PMID 33961781]; H2AC4 (BioGRID) [PMID 27248496, 33961781]; H2AC8 (BioGRID) [PMID 27248496, 33961781]; H2AX (IntAct/BioGRID) [PMID 28514442, 33961781]; H2AZ1 (BioGRID) [PMID 35271311]; H2BC1 (IntAct/BioGRID) [PMID 26186194, 28514442, 33961781]; H2BC10 (BioGRID) [PMID 33961781, 34079125]; H2BC21 (BioGRID) [PMID 35271311]; H2BC26 (BioGRID) [PMID 33961781]; H2BC3 (BioGRID) [PMID 27248496]; H2BC4 (BioGRID) [PMID 33961781, 34079125]; H2BC5 (BioGRID) [PMID 24981860]; H2BC6 (BioGRID) [PMID 33961781, 34079125]; H2BC7 (BioGRID) [PMID 33961781, 34079125]; H2BC8 (BioGRID) [PMID 33961781, 34079125]; H2BC9 (IntAct/BioGRID) [PMID 30021884]; H2BW1 (BioGRID) [PMID 33961781]; H3-3A (BioGRID) [PMID 33961781].
H2AC21 interacts with H3-3B (BioGRID) [PMID 33961781]; H3-4 (IntAct/BioGRID) [PMID 30021884]; H3-7 (BioGRID) [PMID 30021884]; H3C1 (IntAct/BioGRID) [PMID 28514442, 33961781]; H3C10 (IntAct/BioGRID) [PMID 28514442, 33961781]; H3C11 (IntAct/BioGRID) [PMID 28514442, 33961781]; H3C12 (IntAct/BioGRID) [PMID 28514442, 33961781]; H3C13 (IntAct) [PMID 30021884]; H3C14 (IntAct) [PMID 30021884]; H3C15 (IntAct) [PMID 30021884]; H3C2 (IntAct/BioGRID) [PMID 28514442, 33961781]; H3C3 (IntAct/BioGRID) [PMID 28514442, 33961781]; H3C4 (IntAct/BioGRID) [PMID 28514442, 33961781]; H3C6 (IntAct/BioGRID) [PMID 28514442, 33961781]; H3C7 (IntAct/BioGRID) [PMID 28514442, 33961781]; H3C8 (IntAct/BioGRID) [PMID 28514442, 33961781]; H4C1 (IntAct/BioGRID) [PMID 27248496, 30021884, 33961781]; H4C11 (IntAct/BioGRID) [PMID 27248496, 30021884, 33961781]; H4C12 (IntAct/BioGRID) [PMID 27248496, 30021884, 33961781]; H4C13 (IntAct/BioGRID) [PMID 27248496, 30021884, 33961781]; H4C14 (IntAct/BioGRID) [PMID 27248496, 30021884, 33961781]; H4C15 (IntAct/BioGRID) [PMID 27248496, 30021884, 33961781]; H4C16 (IntAct/BioGRID) [PMID 27248496, 30021884, 33961781]; H4C2 (IntAct/BioGRID) [PMID 27248496, 30021884, 33961781]; H4C3 (IntAct/BioGRID) [PMID 27248496, 30021884, 33961781].
H2AC21 interacts with H4C4 (IntAct/BioGRID) [PMID 27248496, 30021884, 33961781]; H4C5 (IntAct/BioGRID) [PMID 27248496, 30021884, 33961781]; H4C6 (IntAct/BioGRID) [PMID 27248496, 30021884, 33961781]; H4C8 (IntAct/BioGRID) [PMID 27248496, 30021884, 33961781]; H4C9 (IntAct/BioGRID) [PMID 27248496, 30021884, 33961781]; HEXIM1 (BioGRID) [PMID 29845934]; HMGA1 (IntAct/BioGRID) [PMID 30021884, 33961781, 35271311]; HMGB1 (IntAct/BioGRID) [PMID 29721183]; HMGN1 (BioGRID) [PMID 24981860]; HMGN4 (BioGRID) [PMID 24981860, 33961781]; HNF1A (BioGRID) [PMID 18160415]; HNRNPD (BioGRID) [PMID 26318153]; KBTBD7 (IntAct/BioGRID) [PMID 28514442]; KIF14 (BioGRID) [PMID 31586073]; KIF20A (BioGRID) [PMID 31586073]; KIF23 (BioGRID) [PMID 31586073]; KLHL20 (BioGRID) [PMID 33961781]; KRR1 (BioGRID) [PMID 33961781]; LARP7 (BioGRID) [PMID 26725010, 29845934]; LMNA (BioGRID) [PMID 25948554]; LOXL2 (BioGRID) [PMID 31409639]; LY6D (BioGRID) [PMID 33961781]; LYAR (BioGRID) [PMID 33961781]; MACROH2A2 (IntAct/BioGRID) [PMID 28514442, 33961781]; MAGEB2 (BioGRID) [PMID 33961781].
H2AC21 interacts with MAK16 (IntAct/BioGRID) [PMID 28514442]; MAP4 (IntAct/BioGRID) [PMID 30021884]; MAPRE1 (BioGRID) [PMID 35271311]; MCM2 (BioGRID) [PMID 25963833]; MCM5 (BioGRID) [PMID 25963833]; MED27 (BioGRID) [PMID 35271311]; MEPCE (BioGRID) [PMID 29845934]; MRPL18 (BioGRID) [PMID 33961781]; MYBBP1A (BioGRID) [PMID 33961781]; MYC (BioGRID) [PMID 35013218]; MYCN (BioGRID) [PMID 35013218]; NAA40 (IntAct/BioGRID) [PMID 28514442]; NAP1L1 (IntAct/BioGRID) [PMID 26186194, 28514442, 33961781]; NEK4 (IntAct/BioGRID) [PMID 25798074]; NGB (BioGRID) [PMID 31405213]; NIFK (BioGRID) [PMID 26186194]; NLRP7 (BioGRID) [PMID 33838681]; NPM1 (BioGRID) [PMID 30532072]; NPM3 (BioGRID) [PMID 33961781]; NR2C2 (BioGRID) [PMID 30463901]; NUCKS1 (BioGRID) [PMID 35271311]; NUMA1 (BioGRID) [PMID 35271311]; NUPR1 (BioGRID) [PMID 32780723]; OBSL1 (BioGRID) [PMID 31343991]; PARL (IntAct/BioGRID) [PMID 26186194, 28514442].
H2AC21 interacts with PARP1 (BioGRID) [PMID 34079125, 35271311]; PEF1 (IntAct/BioGRID) [PMID 26186194, 28514442]; PIGT (BioGRID) [PMID 33961781]; PML (BioGRID) [PMID 30532072]; POLB (IntAct/BioGRID) [PMID 26186194, 28514442]; PPM1B (BioGRID) [PMID 33961781]; PPM1G (IntAct/BioGRID) [PMID 28330616, 35271311]; PRC1 (BioGRID) [PMID 31586073]; PRDM5 (IntAct/BioGRID) [PMID 28514442]; PURG (BioGRID) [PMID 33961781]; RARA (BioGRID) [PMID 30532072]; RASSF1 (BioGRID) [PMID 26186194]; RBM34 (IntAct/BioGRID) [PMID 28514442]; RBM4 (IntAct/BioGRID) [PMID 28514442]; RBM4B (BioGRID) [PMID 26186194]; RBX1 (BioGRID) [PMID 30349055]; RC3H1 (BioGRID) [PMID 30209976]; RC3H2 (BioGRID) [PMID 30209976]; RNF123 (BioGRID) [PMID 29676528]; RNF146 (BioGRID) [PMID 26186194]; RNF2 (BioGRID) [PMID 24457600]; RPA2 (BioGRID) [PMID 26186194]; RPL11 (BioGRID) [PMID 33961781]; RPL13 (BioGRID) [PMID 33961781]; RPL13A (BioGRID) [PMID 33961781].
H2AC21 interacts with RPL14 (BioGRID) [PMID 33961781]; RPL17 (BioGRID) [PMID 33961781]; RPL19 (BioGRID) [PMID 33961781]; RPL23A (BioGRID) [PMID 33961781]; RPL3 (BioGRID) [PMID 33961781]; RPL30 (BioGRID) [PMID 33961781]; RPL31 (BioGRID) [PMID 33961781]; RPL35 (BioGRID) [PMID 33961781]; RPL37A (IntAct/BioGRID) [PMID 28514442]; RPL4 (BioGRID) [PMID 33961781]; RPL7A (BioGRID) [PMID 33961781]; RPL8 (BioGRID) [PMID 33961781]; RPLP0 (BioGRID) [PMID 33961781]; RPS10 (BioGRID) [PMID 33961781]; RPS13 (BioGRID) [PMID 33961781]; RPS19 (BioGRID) [PMID 33961781]; RPS2 (BioGRID) [PMID 33961781]; RPS25 (IntAct/BioGRID) [PMID 30021884]; RPS6 (BioGRID) [PMID 33961781]; RPS8 (IntAct/BioGRID) [PMID 26186194, 28514442, 33961781]; RPSA2 (BioGRID) [PMID 33961781]; RRS1 (IntAct/BioGRID) [PMID 30021884]; RTN1 (BioGRID) [PMID 33961781]; RUVBL2 (BioGRID) [PMID 35271311]; SDC2 (BioGRID) [PMID 33961781].
H2AC21 interacts with SIRT1 (IntAct/BioGRID) [PMID 19343720]; SIRT6 (BioGRID) [PMID 26186194, 33961781, 34244565]; SLFN11 (BioGRID) [PMID 33863777]; SMARCA5 (BioGRID) [PMID 11691835]; SPAST (IntAct/BioGRID) [PMID 28514442]; SPIN2B (BioGRID) [PMID 26186194]; SRFBP1 (BioGRID) [PMID 33961781]; SRPK2 (BioGRID) [PMID 33961781]; SRSF1 (BioGRID) [PMID 33961781]; SRSF4 (BioGRID) [PMID 33961781]; SRSF5 (BioGRID) [PMID 33961781]; SSH1 (BioGRID) [PMID 33961781]; SSRP1 (IntAct/BioGRID) [PMID 28514442, 35271311]; STX19 (BioGRID) [PMID 26186194]; SURF6 (BioGRID) [PMID 33961781]; SUV39H1 (BioGRID) [PMID 33961781]; SUZ12 (BioGRID) [PMID 24457600]; SVIL (IntAct/BioGRID) [PMID 30021884]; SYCE1 (IntAct/BioGRID) [PMID 30021884]; TBC1D9 (BioGRID) [PMID 33961781]; TBX5 (BioGRID) [PMID 35182466]; TECTB (BioGRID) [PMID 33961781]; TMEM192 (BioGRID) [PMID 33545068]; TOMM20 (BioGRID) [PMID 33961781]; TOP1 (BioGRID) [PMID 35271311].
H2AC21 interacts with TOP2A (BioGRID) [PMID 35271311]; TOP3B (IntAct/BioGRID) [PMID 24981860]; TPT1 (BioGRID) [PMID 28846114]; UTP23 (BioGRID) [PMID 33961781]; VIRMA (BioGRID) [PMID 29507755]; WDR77 (BioGRID) [PMID 16712789]; XPC (IntAct/BioGRID) [PMID 28514442]; YBX2 (BioGRID) [PMID 33961781]; ZBTB38 (IntAct/BioGRID) [PMID 26186194, 28514442]; ZC3H18 (IntAct/BioGRID) [PMID 29298432]; ZC3H3 (IntAct/BioGRID) [PMID 26186194, 28514442, 33961781]; ZCRB1 (IntAct/BioGRID) [PMID 28514442]; ZNF346 (BioGRID) [PMID 33961781]; ZNF398 (IntAct/BioGRID) [PMID 28514442]; ZNF428 (IntAct/BioGRID) [PMID 28514442]; ZNF491 (IntAct/BioGRID) [PMID 28514442]; ZNF512 (IntAct/BioGRID) [PMID 28514442]; ZNF668 (BioGRID) [PMID 33961781]; ZNF707 (BioGRID) [PMID 26186194]; ZRANB1 (BioGRID) [PMID 35944360].